Organism: Homo sapiens
Source: ChEA3 tissue library, heart
Content: genes co-expressed with the factor in samples of this tissue

Co-expressed genes (300):
RP11-440I14.4 VENTXP7 ABBA01000934.1 DAZ2 LGALS9DP FAM25C ZSCAN5C RP11-746M1.2 RP11-1267H10.4 TUBA3GP AC171558.2 NPIPB1P RP5-1099C19.2 CYP4F60P RPS10P16 RP1-232L24.2 SPRR1A AC125634.1 RP11-746M1.8 FDPSP5 RPL23AP88 DCDC2C R3HDM2P2 CTD-2542C24.14 AC005822.1
DUXAP4 RPL23AP30 AC004840.8 IGKV1-16 SERPINA15P OR7E46P FAM74A4 SYT14P1 RP11-101P17.15 ALG1L9P ZNF705B ZSCAN5DP AJ239318.1 HORMAD2 OR2A25 AC005041.11 AL008723.1 OR4A40P CYP4A27P CTC-308K20.4 TPTE2P4 IGHVII-44-2 PTCHD3P2 UOX AF001550.9
UGT2B26P CTC-260E6.9 RP11-589M4.2 OR3A2 TFF2 OR2AT2P KRT31 HCG4B XXBAC-B33L19.15 RP11-513O17.1 OR5AK2 LDHAL6FP SERPINB5 LYLDT1 CTD-2158P22.4 RP11-12A20.11 RP11-672F9.1 RP11-364P2.2 OR1H1P HNRNPA1P35 SPRR1B SEPTIN14P4 RP11-606M12.1 MTHFD1P1 KRT18P61
RP11-23J18.1 FAM166AP3 RP11-550I24.3 VN1R37P KRT2 IGLVIVOR22-2 OR7E104P UGT2B27P SERPINB13 PPP1R2P2 PTCHD3P3 RP11-267J23.4 CKS1BP7 RPL23AP58 GTF2IP14 RP4-635A23.4 ST13P3 IL9R OR10D1P RPL7P60 CHIA CH17-184J24.1 AKR1C5P OR14A2 RP11-146E13.5
RP11-15B24.5 SPRR2A ZNF80 RP11-404O13.4 RP11-294C11.11 RP11-597A11.4 DNAJB8 TP53TG3GP TUBAP4 RP11-3K24.3 AC005255.3 RPL23AP81 SPRR2E TRBV27 TRAV8-3 FAAHP1 CTB-79E8.3 OR51K1P RPL23AP55 RP11-576N17.3 RP11-294C11.3 RPL32P9 RP13-93L13.2 KLF17P2 RBBP4P4
PPP1R2P6 RHOXF1P1 AC006548.19 HMGN2P20 HMGB1P3 RP4-533D7.3 KLRC4-KLRK1 CICP20 NXF3 ACTG1P20 RP11-723O4.3 CLEC3A NPY2R FOXI1 IL17B RP11-274B21.5 TRAJ54 AC096579.13 RPL23AP11 HMGN2P9 RP11-727A23.8 OR5AN2P SPATA20P1 FDPSP4 CYP2G2P
KRT18P12 AC114737.3 LCE3D AKR1C7P RP11-170L3.4 PAGE2B UGT2B17 CHRNA2 RP11-10K17.3 ABCD1P4 RP11-810K23.6 S100P RP11-395L14.13 CLEC4C RP11-64D22.5 RPL23AP69 RP11-570J4.1 GJC3 IGHJ2 RP11-294C11.9 AC098826.5 RP11-578C11.2 FAM86KP RP11-293F5.8 LCE2C
OR51B5 RP11-656G20.1 NCAPGP2 EIF4BP5 RP11-807E13.2 PABPC1L2A ARMH2 OR10R2 OR4A42P MUC5AC RP5-1065J22.4 RP3-522P13.1 YWHAEP7 OLFM4 HMGN2P15 CRCT1 REG4 TFF1 NLRP3P1 RP11-179A10.3 NXF5 TRAJ53 RP11-588H23.5 LY6L AC007228.8
CTXN2 OR10AB1P SIGLEC12 AC018867.1 HLA-W RP11-128B16.5 RPSAP65 OFD1P5Y SPRR2G FAM236A RP11-702H23.2 AC005838.2 CTA-246H3.8 AC073464.7 CTD-2104P17.1 OR5BT1P OR4B2P MUC21 SNX18P5 RP11-522B15.6 AC133551.1 RP11-481A20.10 ANKRD20A9P RP11-645C24.4 OR6M3P
RPL7P42 RP11-1305N21.3 CEACAM20 COX7BP2 AC083855.5 RP11-546B8.6 SKOR1 RP11-1006G14.5 MTND1P11 KRT8P51 MT1JP RP11-402G3.3 LORICRIN RP11-562I5.1 CDRT15P1 TPTE2 IGLL3P DPPA2P3 TMPRSS11BNL RP11-475I24.7 RP5-1059H15.1 HHLA2 RP11-347H15.5 HOXA6 FTH1P16
RPL7P32 AC073135.8 CICP6 KRT18P7 RAET1L HSD3BP4 GLUD1P6 CLDN34 TRIM29 RP11-402P6.9 RP11-748L13.7 NUTM2E RP11-218C23.1 SLC6A21P RP11-569D9.5 COX4I1P2 CTC-490E21.12 RP11-368M16.7 RP11-32B5.2 RP11-454P7.3 RP11-74M13.5 DLGAP2 UMOD IFNG RP11-643G16.4
RP11-119H12.5 GRM3 RPS10P14 IMPA1P1 AC010091.1 RP11-69A21.2 RP11-77K12.7 IGKJ1 TRGV4 HMGN2P24 RP11-402L1.12 RP11-119F19.4 HNRNPA1P53 RP11-351O2.2 SLC9C2 GS1-600G8.4 HNRNPA1P62 UBE2L4 RPL23AP51 LDC1P RP11-346M5.1 IGHV4-55 NANOGNB RP11-364L4.1 RP11-404P21.9

Transcription factor: ZSCAN5B (zinc finger and SCAN domain containing 5B)
